GO term: meiotic spindle midzone
Species: Rattus norvegicus
Database: Gene Ontology annotations
Description: The area in the center of the meiotic spindle where the spindle microtubules from opposite poles overlap.
Identifier: GO:1990385
Parent terms: is a spindle midzone; part of meiotic spindle
Aspect: cellular component
Evidence codes: IBA biological aspect of ancestor; ISO sequence orthology

Genes annotated directly (2):
- Aurkc (aurora kinase C): located in, ISO
- Incenp (inner centromere protein): is active in, IBA
